Transcription factor: ZNF548 (zinc finger protein 548)
Species: Homo sapiens
Database: ChEA3 tissue library, skin
Content: genes co-expressed with the factor in samples of this tissue

Co-expressed genes (300):
PCMTD1, ZNF677, SIAH1, CA13, ZNF273, ZC2HC1A, ZFAND6, CH507-9B2.9, PREPL, SRRM1, FAM153B, PPP1R2, CD1A, ZBTB18, TFAP2C, MYB, MKRN1, LRIG2, TRA2A, HYCC2, ZFP14, TNFRSF13C, RAB1A, RAB14, KMT2E,
YTHDC1, MTHFD2L, NPY1R, SPAG16, ANKRD46, CLDN8, SMIM14, MAT2B, FAM221A, CD9, AC025335.1, SH3BP2, CD1E, SLC22A5, FAM153A, ZBTB43, RAB6A, ID4, SLC22A3, EIF4E, GLCCI1, GIPC2, PSMD5, CLCN3, CDC37L1,
GABPB2, CNTNAP3B, PANK1, GABARAPL2, C11orf71, POLR2M, YTHDF2, MAP4K5, RP11-569G9.7, OTUD1, NDUFA5, USP6, CTD-2287O16.1, CHPT1, MYLK4, MEAF6, SNIP1, GLB1L3, PDCD4, TSPAN13, BTC, HIPK1, PPP4R3A, ETFBKMT, CNTD1,
ACADL, LRRC1, AC005251.3, FBXW7, RALA, TRIT1, H3-3B, RPL23, NPTN, UVSSA, CLPX, AADACL2, L3MBTL4, RCOR3, RAB3D, OARD1, CCDC152, SRSF2, ZNF431, LDLRAD3, SLC15A1, CDC42SE2, RABL2A, CPEB2, XK,
MANSC1, MRFAP1L1, RP11-504P24.3, GJA1, IQANK1, RAB2B, KIF21A, SLC71A3P, PEX11B, CPEB3, PPP6C, CCL15-CCL14, CLEC2A, BCL11B, ARHGAP12, GCH1, SRGAP2C, RALYL, CLINT1, TAPT1, RAB40B, TMEM106B, RP11-35D5.4, FAM204A, GLTP,
CLDN16, CTD-2290C23.1, USP32P1, REST, RUNDC3B, NEBL, ENDOU, FBXO3, LSM14A, P2RY1, AXIN2, TMEM168, HAL, ARHGEF35, NAP1L2, RNF149, AK7, GATM, SMNDC1, FAM135A, ARGLU1, SLC25A30, ZNF550, ZNF224, PPM1B,
NAB1, EAF1, MMD, ZBTB25, PHYHIPL, UBE4B, MBTD1, YTHDC2, BRWD3, AFTPH, RFFL, SCD5, HNRNPH1, TUSC1, PRRC1, AC002310.17, MOB1B, STXBP3, TMPRSS11GP, YPEL2, MBNL2, P2RY14, PLEKHA1, RERGL, YTHDF1,
CLDND1, HECA, ZRANB2, GAN, COIL, TPRG1, MAF, RWDD4, CARD8, KDM2B, OTUD7A, RP1-278E11.3, TM2D3, ZNF772, SEH1L, BPIFC, PLEKHF2, MTND5P26, TANC1, RAB21, SHTN1, RP11-493E3.1, TNFRSF19, NACA4P, N4BP2L1,
STK24, C1orf210, BCL11A, PSMG4, NEIL2, TAF1, SS18L1, LRRC75A, RABL2B, SLC19A2, CLIP4, PPP1R14C, TRAPPC6B, TIFA, TTC32, R3HDM2, H3-3A, CUL4A, UBE2E2, ATAD2B, ANKRD42, EXOSC6, CACNB2, KIF13A, NHLRC3,
MTMR11, VPS36, ALG13, FAM76B, FOXQ1, IL33, KRT77, UBE2B, INSYN2A, TFAP2A, MTATP6P26, GAL3ST4, MTND2P28, KLRF2, RIOX2, PPP3CB, CCL14, RETREG1, ZNG1F, HACE1, GTF2IRD1P1, CHRFAM7A, RPS6KA5, KLRA1P, ZC3H11A,
ANKRD62P1, TUFT1, ELMOD1, VBP1, TMEM45A, AFF1, PCF11, ABO, GSTA4, PRKAA1, PGGT1B, MAP3K1, SLC28A3, THAP5, CTDSPL2, SLC49A4, TET3, CTNNBIP1, LSM11, SULT1E1, MPZL3, OBI1, ETV3, ZNF829, CIR1P3,
IER3IP1, ADTRP, EGLN1, DLG2, GTF2IP1, PCDHB4, GCA, EEF1AKMT2, GRAMD1C, C2orf69, CNOT2, PLA2G4D, RP11-203I16.7, SMIM13, CARNMT1, PROM2, NPM1P41, TULP4, IKZF5, SLITRK2, ZDHHC21, OCLN, SOX6, ANGPTL5, HDIP1
